Organism: Drosophila melanogaster
Source: Alliance of Genome Resources curated wild-type expression

Genes expressed here (1):
- Or98a (Odorant receptor 98a): (adult stage, in situ reporter) PMID:16139209

Structure: antennal lobe glomerulus VM5
Ventro-medial glomerulus of the adult antennal lobe. It lies ventromedial to glomerulus VA6 and dorsolateral to glomerulus VM2.
Identifier: FBbt:00003949
Synonyms: antennal glomerulus VM5
Parent terms: is a adult antennal lobe glomerulus
Child terms with annotated genes: antennal lobe glomerulus VM5v (1)
